Organism: Mus musculus
Source: Gene Ontology annotations
Aspect: molecular function
Further genes annotated only to more specific terms: 1224
Evidence codes: IEA electronic annotation

Genes annotated directly (1):
- Atp5f1a (ATP synthase F1 subunit alpha): enables, IEA

GO term: adenyl ribonucleotide binding
Binding to an adenyl ribonucleotide, any compound consisting of adenosine esterified with (ortho)phosphate or an oligophosphate at any hydroxyl group on the ribose moiety.
Identifier: GO:0032559
Parent terms: is a adenyl nucleotide binding; is a purine ribonucleotide binding
Child terms with annotated genes: ATP binding (1171); AMP binding (20); cAMP binding (22); ADP binding (45); 3'-phosphoadenosine 5'-phosphosulfate binding (12); 2',3'-cyclic GMP-AMP binding (2)
